Organism: Homo sapiens
Source: miEAA, NPInter mature

microRNAs (6):
hsa-miR-877-3p, hsa-miR-4458, hsa-miR-3129-5p, hsa-miR-543, hsa-miR-4500, hsa-miR-103a-2-5p

microRNA set: NONHSAG052739
